Organism: Homo sapiens
Source: DSigDB
Evidence: approved drug, PubChem bioassay activity

Targets (23):
- GABRA1 (gamma-aminobutyric acid type A receptor subunit alpha1)
- GABRA2 (gamma-aminobutyric acid type A receptor subunit alpha2)
- GABRA3 (gamma-aminobutyric acid type A receptor subunit alpha3)
- GABRA4 (gamma-aminobutyric acid type A receptor subunit alpha4)
- GABRA5 (gamma-aminobutyric acid type A receptor subunit alpha5)
- GABRA6 (gamma-aminobutyric acid type A receptor subunit alpha6)
- GABRB1 (gamma-aminobutyric acid type A receptor subunit beta1)
- GABRB2 (gamma-aminobutyric acid type A receptor subunit beta2)
- GABRB3 (gamma-aminobutyric acid type A receptor subunit beta3)
- GABRD (gamma-aminobutyric acid type A receptor subunit delta)
- GABRE (gamma-aminobutyric acid type A receptor subunit epsilon)
- GABRG1 (gamma-aminobutyric acid type A receptor subunit gamma1)
- GABRG2 (gamma-aminobutyric acid type A receptor subunit gamma2)
- GABRG3 (gamma-aminobutyric acid type A receptor subunit gamma3)
- GABRP (gamma-aminobutyric acid type A receptor subunit pi)
- GABRQ (gamma-aminobutyric acid type A receptor subunit theta)
- GLRA1 (glycine receptor alpha 1)
- GLRB (glycine receptor beta)
- KCNK10 (potassium two pore domain channel subfamily K member 10)
- KCNK18 (potassium two pore domain channel subfamily K member 18)
- KCNK2 (potassium two pore domain channel subfamily K member 2)
- KCNK3 (potassium two pore domain channel subfamily K member 3)
- KCNK9 (potassium two pore domain channel subfamily K member 9)

Compound: halothane
